HIV-1 M:B_HXB2R: curated Gene Ontology annotations
Source: UniProt-GOA
Evidence codes: EXP inferred from experiment; IC inferred by curator; IDA direct assay; IEP expression pattern; IMP mutant phenotype; IPI physical interaction; TAS traceable author statement

RNA polymerase core enzyme binding (molecular function, GO:0043175)
- tat (Protein Tat): enables, IEP (has input UniProtKB:P24928) PMID:11080476

RNA-binding transcription regulator activity (molecular function, GO:0001070)
- tat: enables, TAS (part of positive regulation of viral transcription) PMID:25116364

actinin binding (molecular function, GO:0042805)
- tat: enables, IPI with UniProtKB:P60709 PMID:16687403

aspartic-type endopeptidase activity (molecular function, GO:0004190)
- gag-pol (Gag-Pol polyprotein): enables, IDA (has input UniProtKB:Q9Y2G2) PMID:33542150

cyclin binding (molecular function, GO:0030332)
- tat: enables, IPI with UniProtKB:O60563 PMID:25116364; enables, IPI with UniProtKB:O60563 PMID:11080476

histone acetyltransferase binding (molecular function, GO:0035035)
- tat: enables, IMP (has input UniProtKB:Q09472; has input UniProtKB:Q92793) PMID:9811832; enables, IPI with UniProtKB:Q09472 PMID:9733868; enables, IPI with UniProtKB:Q09472, UniProtKB:Q92793 PMID:9811832

identical protein binding (molecular function, GO:0042802)
- gag-pol: enables, IPI with UniProtKB:P04585 PMID:20227411; enables, IPI with UniProtKB:P04585 PMID:21156026; enables, IPI with UniProtKB:P04585 PMID:22804908
- vif (Virion infectivity factor): enables, IPI with UniProtKB:P69723 PMID:17132731
- env (Envelope glycoprotein gp160): enables, IPI with UniProtKB:P04578-PRO_0000038428 PMID:25132083
- rev (Protein Rev): enables, IPI with UniProtKB:P04618 PMID:20953181

integrase activity (molecular function, GO:0008907)
- gag-pol: enables, TAS

lipid binding (molecular function, GO:0008289)
- vif: enables, EXP PMID:19218568

molecular adaptor activity (molecular function, GO:0060090)
- vpr (Protein Vpr): enables, IDA (part of negative regulation of DNA repair; occurs in host cell nucleus; has input UniProtKB:P13051; has input UniProtKB:Q9Y4B6; directly positively regulates ubiquitin-like ligase-substrate adaptor activity) PMID:20870715

molecular sequestering activity (molecular function, GO:0140313)
- tat: enables, EXP PMID:20535204

nucleosome binding (molecular function, GO:0031491)
- tat: enables, IPI with UniProtKB:P06899, UniProtKB:P62805, UniProtKB:Q6FI13, UniProtKB:Q6NXT2 PMID:11080476

peptidase activity (molecular function, GO:0008233)
- gag-pol: enables, TAS

protein binding (molecular function, GO:0005515)
- gag (Gag polyprotein): enables, IPI with UniProtKB:O95793-2 PMID:18498651; enables, IPI with UniProtKB:Q9HD40 PMID:22190034; enables, IPI with UniProtKB:P55769 PMID:22190034
- vpr: enables, IPI with UniProtKB:P04585 PMID:7474102
- gag-pol: enables, IPI with UniProtKB:P69726 PMID:7474102; enables, IPI with UniProtKB:O75475 PMID:21156026; enables, IPI with UniProtKB:P69718 PMID:21156026
- vif: enables, IPI with UniProtKB:Q9HC16 PMID:14528301; enables, IPI with UniProtKB:Q9HC16 PMID:15152192
- env: enables, IPI with UniProtKB:P08962 PMID:25312088; enables, IPI with UniProtKB:P01730 PMID:20080564; enables, IPI with UniProtKB:Q9ULD8 PMID:20638388
- nef (Protein Nef): enables, IPI with UniProtKB:O14734 PMID:22190034; enables, IPI with UniProtKB:O14734 PMID:9299485
- tat: enables, IPI with UniProtKB:Q9H1E3 PMID:25116364; enables, IPI with UniProtKB:P55209 PMID:18226242; enables, IPI with UniProtKB:O60563 PMID:20535204
- rev: enables, IPI with UniProtKB:Q92499-1 PMID:15567440; enables, IPI with UniProtKB:O14980 PMID:19339969; enables, IPI with UniProtKB:O14980 PMID:19339972
- vpu (Protein Vpu): enables, IPI with UniProtKB:P01730 PMID:23890821

protein domain specific binding (molecular function, GO:0019904)
- tat: enables, IPI with UniProtKB:Q9Y5B0 PMID:15723517

protein-macromolecule adaptor activity (molecular function, GO:0030674)
- vif: enables, IDA (part of symbiont-mediated suppression of host cytoplasmic pattern recognition receptor signaling pathway; has input UniProtKB:P29350; has input UniProtKB:Q86WV6) PMID:34811497

receptor ligand activity (molecular function, GO:0048018)
- env: enables, IDA (part of symbiont entry into host cell; has input UniProtKB:P01730; directly positively regulates virus receptor activity) PMID:9641677

trans-activation response element binding (molecular function, GO:1990970)
- tat: enables, IPI with RNAcentral:URS00006B18E8_388826 PMID:11080476

transcription coactivator binding (molecular function, GO:0001223)
- tat: enables, IPI with UniProtKB:Q92793 PMID:11080476

transcription regulator activator activity (molecular function, GO:0140537)
- tat: enables, IDA PMID:11080476

ubiquitin-like ligase-substrate adaptor activity (molecular function, GO:1990756)
- vif: enables, IDA (part of proteasome-mediated ubiquitin-dependent protein catabolic process; part of symbiont-mediated suppression of host innate immune response; occurs in host cell cytoplasm; has input UniProtKB:Q9HC16) PMID:22190037

zinc ion binding (molecular function, GO:0008270)
- gag-pol: enables, IDA PMID:1639074

actin filament organization (biological process, GO:0007015)
- env: involved in, IDA (part of T cell) PMID:23575248

biological process involved in interaction with host (biological process, GO:0051701)
- vpr: involved in, IPI with UniProtKB:P13051 in interaction with taxon 9606 PMID:9151883; involved in, IPI with UniProtKB:Q9Y4B6 in interaction with taxon 9606 PMID:24116224

clathrin-dependent endocytosis of virus by host cell (biological process, GO:0075512)
- env: involved in, IDA PMID:19410541

establishment of integrated proviral latency (biological process, GO:0075713)
- gag-pol: involved in, TAS

fusion of virus membrane with host plasma membrane (biological process, GO:0019064)
- env: involved in, IDA PMID:2191297

host-mediated activation of viral transcription (biological process, GO:0043923)
- tat: involved in, IMP PMID:15723517

negative regulation of DNA repair (biological process, GO:0045738)
- vpr: involved in, IDA PMID:20870715

positive regulation of establishment of T cell polarity (biological process, GO:1903905)
- env: involved in, IDA (part of T cell) PMID:23575248

positive regulation of plasma membrane raft polarization (biological process, GO:1903908)
- env: involved in, IDA (part of T cell) PMID:23575248

positive regulation of receptor clustering (biological process, GO:1903911)
- env: involved in, IDA (part of T cell) PMID:23575248

positive regulation of transcription elongation by RNA polymerase II (biological process, GO:0032968)
- tat: involved in, IDA PMID:1756726

positive regulation of viral transcription (biological process, GO:0050434)
- tat: involved in, IDA PMID:25116364; involved in, IDA PMID:16687403

proteasome-mediated ubiquitin-dependent protein catabolic process (biological process, GO:0043161)
- vif: involved in, IDA (part of symbiont-mediated suppression of host innate immune response) PMID:22190037

protein homooligomerization (biological process, GO:0051260)
- vpr: involved in, IDA PMID:7798208

protein processing (biological process, GO:0016485)
- gag-pol: involved in, IDA PMID:33542150

symbiont entry into host cell (biological process, GO:0046718)
- env: involved in, EXP PMID:11188697; involved in, IDA PMID:9641677

symbiont-mediated activation of host apoptosis (biological process, GO:0052151)
- vpr: involved in, IDA PMID:11000244

symbiont-mediated arrest of host cell cycle during G2/M transition (biological process, GO:0039592)
- vpr: involved in, IDA PMID:7666531

symbiont-mediated evasion of host immune response (biological process, GO:0042783)
- env: involved in, EXP PMID:11188697
- tat: involved in, IDA PMID:9079663

symbiont-mediated perturbation of host chromatin organization (biological process, GO:0039525)
- tat: involved in, IDA PMID:16687403

symbiont-mediated suppression of host antigen processing and presentation (biological process, GO:0039588)
- tat: involved in, EXP PMID:11289794

symbiont-mediated suppression of host cytoplasmic pattern recognition receptor signaling pathway (biological process, GO:0039537)
- vif: involved in, IDA PMID:34811497

symbiont-mediated suppression of host innate immune response (biological process, GO:0052170)
- vif: involved in, IDA PMID:22190037

viral budding via host ESCRT complex (biological process, GO:0039702)
- gag: involved in, IDA PMID:11805336; involved in, IDA PMID:14505569

viral genome packaging (biological process, GO:0019072)
- gag-pol: involved in, IMP PMID:18343475

viral genome replication (biological process, GO:0019079)
- vif: involved in, EXP PMID:7474141; involved in, EXP PMID:8970997

viral life cycle (biological process, GO:0019058)
- gag-pol: involved in, TAS

viral protein processing (biological process, GO:0019082)
- env: involved in, IDA PMID:2182911

virion attachment to host cell (biological process, GO:0019062)
- env: involved in, IDA PMID:8906795

extracellular region (cellular component, GO:0005576)
- nef: located in, EXP PMID:19912576

host cell cytoplasm (cellular component, GO:0030430)
- vif: is active in, IDA PMID:8280477; is active in, IDA PMID:22190037
- tat: located in, EXP PMID:23501106

host cell nuclear membrane (cellular component, GO:0044200)
- gag: part of, IDA PMID:26967976

host cell nucleus (cellular component, GO:0042025)
- vpr: is active in, IC PMID:20870715; located in, IDA PMID:8411357
- gag-pol: located in, EXP PMID:18722123
- tat: located in, IDA in interaction with taxon 9606 PMID:25116364; located in, IC PMID:16687403

host cell plasma membrane (cellular component, GO:0020002)
- env: located in, IDA PMID:9110072

host cellular component (cellular component, GO:0018995)
- gag: part of, IDA PMID:26967976

plasma membrane (cellular component, GO:0005886)
- vif: is active in, EXP PMID:7474141
